EMP1 (Homo sapiens): relations recorded in curated interaction databases

EMP1 interacts with ANK1 (IntAct/BioGRID) [PMID 32296183]; ANKS6 (IntAct/BioGRID) [PMID 32296183]; APOL2 (IntAct/BioGRID) [PMID 32296183]; AQP6 (IntAct/BioGRID) [PMID 32296183]; ARL13B (IntAct/BioGRID) [PMID 32296183]; ARL6IP1 (IntAct/BioGRID) [PMID 32296183]; ASGR2 (IntAct/BioGRID) [PMID 32296183]; ATP6V0B (IntAct/BioGRID) [PMID 32296183]; ATP6V0E1 (IntAct/BioGRID) [PMID 32296183]; BTN2A2 (IntAct/BioGRID) [PMID 32296183]; CCR5 (IntAct/BioGRID) [PMID 32296183]; CD37 (IntAct/BioGRID) [PMID 32296183]; CD3G (IntAct/BioGRID) [PMID 32296183]; CD53 (IntAct/BioGRID) [PMID 32296183]; CD79A (IntAct/BioGRID) [PMID 32296183]; CEP70 (IntAct/BioGRID) [PMID 25416956]; CLDN9 (IntAct/BioGRID) [PMID 32296183]; CORIN (IntAct/BioGRID) [PMID 32296183]; CXCR2 (IntAct/BioGRID) [PMID 32296183]; EBP (IntAct/BioGRID) [PMID 32296183]; EDA (IntAct/BioGRID) [PMID 32296183]; EHHADH (IntAct/BioGRID) [PMID 32296183]; ERGIC3 (IntAct/BioGRID) [PMID 32296183]; FFAR2 (IntAct/BioGRID) [PMID 32296183]; GIMAP5 (IntAct/BioGRID) [PMID 32296183].
EMP1 interacts with GPR42 (IntAct/BioGRID) [PMID 32296183]; GPRC5D (IntAct/BioGRID) [PMID 32296183]; HNRNPH1 (BioGRID) [PMID 26760575]; HTR2C (IntAct/BioGRID) [PMID 32296183]; ISLR2 (IntAct/BioGRID) [PMID 32296183]; JPH1 (IntAct/BioGRID) [PMID 32296183]; KLRC1 (IntAct/BioGRID) [PMID 32296183]; LAPTM4B (IntAct/BioGRID) [PMID 32296183]; LEPROTL1 (IntAct/BioGRID) [PMID 32296183]; LHFPL5 (IntAct/BioGRID) [PMID 32296183]; LPAR6 (IntAct/BioGRID) [PMID 32296183]; LRRC3B (IntAct/BioGRID) [PMID 32296183]; LSMEM2 (IntAct/BioGRID) [PMID 32296183]; MAL (IntAct/BioGRID) [PMID 32296183]; MALL (IntAct/BioGRID) [PMID 32296183]; MS4A7 (IntAct/BioGRID) [PMID 32296183]; OPRM1 (IntAct/BioGRID) [PMID 32296183]; PLEKHB2 (IntAct/BioGRID) [PMID 32296183]; PMP22 (IntAct/BioGRID) [PMID 32296183]; RABAC1 (IntAct/BioGRID) [PMID 32296183]; RPRM (IntAct/BioGRID) [PMID 32296183]; SERTM1 (IntAct/BioGRID) [PMID 32296183]; SMIM3 (IntAct/BioGRID) [PMID 25416956, 32296183]; SPACA1 (IntAct/BioGRID) [PMID 32296183]; STOM (IntAct/BioGRID) [PMID 32296183].
EMP1 interacts with SYNE4 (IntAct/BioGRID) [PMID 25416956]; TBXA2R (IntAct/BioGRID) [PMID 32296183]; TEX264 (IntAct/BioGRID) [PMID 32296183]; TLCD4 (IntAct/BioGRID) [PMID 32296183]; TMEM114 (IntAct/BioGRID) [PMID 32296183]; TMEM160 (IntAct/BioGRID) [PMID 32296183]; TMEM218 (IntAct/BioGRID) [PMID 32296183]; TMEM239 (IntAct/BioGRID) [PMID 32296183]; TMEM262 (IntAct/BioGRID) [PMID 32296183]; TMEM31 (BioGRID) [PMID 32296183]; TMEM9 (IntAct/BioGRID) [PMID 32296183]; TSPO2 (IntAct/BioGRID) [PMID 32296183]; TUBA8 (BioGRID) [PMID 32296183].